Organism: Homo sapiens
Source: ChEA3 tissue library, lymphatic
Content: genes co-expressed with the factor in samples of this tissue

Co-expressed genes (300):
CCNI SAMD8 ARID5B USP24 REL ATP6V0A2 ZNF506 FOXP1 CFAP206 RPL21P123 PNRC1 AK7 ANKRD16 MOBP AC005086.1 SESN3 WHAMM AC008686.1 DYRK1A PUS10 PRDM14 OTUD4 NAP1L6P RP11-266I3.1 SRARP
AC131263.1 MAS1 AL365202.1 PHACTR2P1 PRXL2C ATXN7 C12orf42 AKAP11 PLEKHF2 HYKK FBXL20 SLC25A21 STAC2 PLEKHA1 ZNF329 SLC19A4P EREG IGKV3D-7 LRRC37A5P EIF3EP2 SETD2 RP5-1000K24.2 FTLP6 TAF4B ELK4
ZNF483 RPL29P25 RP11-44D5.1 FARP2 DNAJB7 BOLL NPAP1P3 RP11-386I23.1 DNAJC19P5 PDE6A PTK6 CYP4F8 RTBDN AGFG1 ZIK1P1 RPS2P45 CTA-276O3.4 RP3-453I5.2 AC004824.1 AC004824.2 IGKV3-20 RP13-130D24.1 ZNF8 FCAR IZUMO1
BAZ1A OR7A5 ARRDC3 STC1 RP11-570L14.1 CRX RP11-597D13.7 RP11-274B21.1 RP11-531F16.3 AFTPH MRPS17P1 NYAP2 RP11-712B9.6 ZNF391 SAG KDM7A ASB14 CCDC174 WHAMMP2 SHOC2 PCDHGB9P MYH7B SLC28A2 CLLU1 SIPA1L1
FOXL2NB GATAD2B PDCD2 CD55 PLEKHD1 AKR1B10P2 TMEM192 DPF1 SETD5 ZBTB25 RP1-34L19.1 RAB2B RP11-1113L8.6 NAF1 TVP23C ANKRD45 NDUFAF6 IL1B RP11-201O14.2 CCNT1 NECTIN4-AS1 AL353898.1 PKNOX1 IZUMO2 NSD3
KLF3 RPS15A GDF5-AS1 TNFAIP6 VN1R83P ZNF843 RP11-77H9.1 FFAR4 TLK1 DMBT1L1 IL1RN KRTAP9-6 CFAP418 LYRM7 RP3-425C14.6 RP11-162G10.1 RBSN TRIM23 NUDT19 GID4 FLJ42102 RNMT IGHVII-28-2 IGHVII-44-3 KLC3
RP11-253I19.4 SLAIN2 SYT17 KLHL24 ZDHHC2 ZNF175 PRDM2 AC007347.1 TMPRSS11BNL B3GNT4 BBIP1 RUBCN CEP95 YWHAQP5 ZNF556 RP11-586D19.1 SPEN RPP14 AC005176.2 PROSER3 CCDC62 PIK3CA SEC14L5 BEND2 GABRB2
PSMD10P2 RP11-624J6.2 KAT6A RP5-1049G16.4 SERPINB9 CLIP1 AL645728.1 TP53BP2 HOOK3 PPTC7 BACH1 RP11-231P20.6 TAPT1 PRR19 MEIOC STIM2 OLA1P3 CFAP107 RP11-662B19.1 RP11-597G23.1 MTRNR2L10 AC004953.1 TRPV3 IGHJ3 PCDHA10
FPR3 MTRNR2L2 AP000936.1 RP13-198D9.4 CCDC59 REDIC1 ATXN3 ARRDC5 ZNF157 CIBAR1P2 ZBTB21 SGK3 AP003068.18 MAGEA10 TMEM130 HIVEP2 RAB30 INTS6 RP11-209M4.1 FCF1P7 KCMF1 RP11-804M7.1 KIF6 SGTB KMT2A
TMEM167B TTC3 AC090154.1 AMD1P4 NPM1P26 CEP120 ZNF681 TERB1 TNFSF15 ZNF571 AC107081.1 MTCO3P21 RP11-358L22.2 TNRC6B IGHV6-1 CACNG8 CTD-2547L16.3 DCAKD PCF11 TMEM210 UBE2R2 MTMR12 AP001052.1 AC092933.4 LHFPL2
KDM6B GNA13 TMEM52B PRORY ELF1 RRAGC RP11-62J1.3 CEACAM22P OPRM1 PPARGC1B MTRNR2L5 AC073657.1 ZNF562 COX7CP1 SLC12A6 CTC-359D24.3 GDNF AC074019.2 DDX18 RP11-109N23.5 LRRD1 MTRNR2L11 ADAMTS9 GCFC2 KPNA4
AC073072.1 REV1 RP11-17P16.2 EBF1 ABCB11 RAB21 CCR7 CNST ZNF844 TSPAN10 TACR1 MTCO1P25 ELOCP33 CTC-454I21.3 SLC6A16 UBE3D AC010733.5 CFL1P1 BNIP3P37 RP11-503N18.5 KLK1 IGHVII-20-3 TATDN3 AC005086.2 HEATR6

Transcription factor: ZNF639 (zinc finger protein 639)
